microRNA set: glial cell-derived neurotrophic factor receptor activity (GO:0016167)
Species: Homo sapiens
Database: miEAA, GO Annotations indirect mature

microRNAs (42):
- hsa-miR-4738-3p
- hsa-miR-3925-5p
- hsa-miR-452-5p
- hsa-miR-4510
- hsa-miR-542-3p
- hsa-miR-1305
- hsa-miR-6129
- hsa-miR-4676-3p
- hsa-miR-3150b-3p
- hsa-miR-892c-3p
- hsa-miR-4504
- hsa-miR-6127
- hsa-miR-1253
- hsa-miR-942-5p
- hsa-miR-574-5p
- hsa-miR-4784
- hsa-miR-6758-5p
- hsa-miR-6130
- hsa-miR-139-3p
- hsa-miR-7-5p
- hsa-miR-5197-3p
- hsa-miR-147a
- hsa-miR-548g-3p
- hsa-miR-6760-5p
- hsa-miR-335-3p
- hsa-miR-6133
- hsa-miR-4753-3p
- hsa-miR-6809-3p
- hsa-miR-4306
- hsa-miR-185-5p
- hsa-miR-483-5p
- hsa-miR-6818-5p
- hsa-miR-6867-5p
- hsa-miR-7154-3p
- hsa-miR-6856-5p
- hsa-miR-6820-5p
- hsa-miR-148b-3p
- hsa-miR-1248
- hsa-miR-6873-5p
- hsa-miR-4644
- hsa-miR-4289
- hsa-miR-589-5p
